regulation of sister chromatid cohesion
Canis lupus familiaris, Gene Ontology annotations

Any process that modulates the frequency, rate or extent of sister chromatid cohesion.

Identifier: GO:0007063
Parent terms: is a regulation of cell cycle process; is a regulation of chromosome organization
Regulates: regulates sister chromatid cohesion
Child terms with annotated genes: regulation of maintenance of sister chromatid cohesion (4); negative regulation of sister chromatid cohesion (1); positive regulation of sister chromatid cohesion (6); regulation of centromeric sister chromatid cohesion (3)
Aspect: biological process
Evidence codes: IEA electronic annotation

Genes annotated directly (1):
- BUB1 (BUB1 mitotic checkpoint serine/threonine kinase): involved in, IEA

Further genes annotated to more specific terms (8):
- MACROH2A1 (macroH2A.1 histone)
- SLF2 (SMC5-SMC6 complex localization factor 2)
- FEN1 (flap structure-specific endonuclease 1)
- RAD21 (RAD21 cohesin complex component)
- SLF1 (SMC5-SMC6 complex localization factor 1)
- AXIN2 (axin 2)
- WAPL (WAPL cohesin release factor)
- CTNNB1 (catenin beta 1)
